# Breast_Vecchi08_792genes

Organism: Homo sapiens
Source: GeneSigDB
Tissue: Breast
Study organism: Human
Platform: affy_U133A
Source paper: PMID 17952122, GeneList1

Supplementary Table 2: List of probesets obtained from the different analyses described in the main text. 1

Genes (566):
A2M, ABAT, ACAP2, ACTA2, ACTR3, ADA2, ADAM12, ADAMDEC1, ADAMTS5, ADCY7, ADD3, ADGRG2, ADH1B, AIM2, AKAP11, AKR1C3, AL109749.1, ALG13, ANGPTL2, ANKH, ANKRD12, ANP32A, ANP32B, ANTXR1, ANXA1,
ANXA2, APOD, AQP3, ARAP2, ARHGAP45, ARHGEF18, ARHGEF40, ASAH1, ASPH, ASPN, ATF3, ATP8A1, AUTS2, AZGP1, BANK1, BBOX1, BCAT1, BCL11A, BCL11B, BCL2, BIRC3, BLNK, BOC, BPTF, BTAF1,
BTG1, BTN3A3, C1orf21, C1R, C1S, C3, C3AR1, C4B, C7, CA12, CADM1, CALD1, CASP2, CAV1, CAV2, CBFB, CCL19, CCL8, CCN1, CCN2, CCR7, CD3D, CD48, CD52, CD53,
CD83, CDH11, CDKN1C, CELF2, CEP15, CFI, CHI3L1, CHN1, CHRDL1, CLDN1, CLDN11, CLDN8, CLGN, CNIH4, CNN3, COCH, COL10A1, COL11A1, COL12A1, COL14A1, COL1A1, COL1A2, COL3A1, COL4A3, COL5A1,
COL5A2, COL6A1, COL6A3, COL8A1, CPA3, CPE, CR2, CRISPLD2, CRLF3, CRNKL1, CSF2RB, CSK, CTB-36O1.6, CTHRC1, CTSK, CXADR, CXCL10, CXCL13, CXCL9, CXCR4, CYB5A, CYBRD1, CYFIP2, CYLD, CYP1B1,
CYP2B6, CYP4Z1, CYTIP, DAAM1, DCN, DHRS2, DIO2, DKK3, DMXL2, DOCK10, DOCK11, DOK5, DST, DTL, DUSP1, DUSP6, DYNLT1, DYRK1A, DYRK2, ECM2, EDIL3, EDNRA, EFEMP1, EIF3A, EIF3F,
ELF1, ELF4, EMCN, ENPP1, ENTPD1, EPHA3, ERBIN, ERO1A, ETS1, ETV1, EVI2B, EXOC8, F13A1, F2RL2, FAP, FAT1, FBLN1, FBXO32, FCHSD2, FCMR, FDCSP, FERMT2, FGFR2, FKBP5, FMO1,
FN1, FNBP1, FNDC1, FOSB, FOXA1, FRYL, FST, FSTL1, FTH1, FZD7, GABARAPL3, GAS1, GAS6, GCH1, GCSH, GEM, GIMAP6, GINS2, GLCCI1, GLS, GNG2, GPM6B, GPNMB, GPR171, GPR18,
GRB2, GREM1, GRK3, GSDME, GSTM3, GSTO1, GULP1, GZMK, H2AC6, HBA1, HBB, HCLS1, HDAC1, HEPH, HEY1, HIGD1A, HLA-B, HLA-C, HLA-DMA, HLA-DQB1, HLA-DRB1, HLA-E, HLA-F, HNMT, HOXD10,
HPGDS, HTRA1, IFI44L, IFIT1, IFITM1, IFT20, IGF1, IGFBP3, IGHM, IGSF3, IL33, IL7R, ILF3, INPP4A, IQGAP2, IRAG2, IRAK1BP1, IRF8, IRX2, ISG20, ITGB6, ITGBL1, ITSN2, JAG1, JAK1,
JARID2, JMY, JUN, KANK2, KAT2B, KAT6A, KCNJ2, KDM4B, KIF2A, KIT, KLF2, KPNB1, KRT14, KRT6B, LAMB1, LAMP2, LAMP3, LAPTM4B, LAPTM5, LAT, LBR, LCK, LDLRAD4, LEF1, LGALS1,
LGALS3, LNPEP, LOX, LPIN1, LPXN, LRRC15, LRRC17, LRRK1, LTA4H, LTF, LUM, LY75, LY86, MAL, MAP3K4, MBD4, MBNL1, MBP, MCM5, MDFIC, MEF2C, MEOX2, MFAP5, MGP, MGST1,
MICB, MIDEAS, MME, MMP1, MMP2, MMP3, MMP7, MMP9, MRC2, MRPL13, MS4A1, MS4A6A, MSI2, MTDH, MTSS1, MXRA5, MXRA8, MYCBP2, MYLK, NAMPTP1, NBL1, NCOA3, NDUFB1, NELL2, NID2,
NMT2, NNMT, NOX4, NPAT, NQO1, NR3C1, NR4A2, NREP, NRIP1, NTN4, NUAK1, NUAK2, NUP50, NUP62, NUP88, NUSAP1, ODC1, OGN, OLFML3, OMD, OSBPL8, P2RX5, PALLD, PALM2AKAP2, PAM,
PAX5, PCDH18, PCDH7, PCOLCE, PDE3B, PDE4B, PDE7A, PDGFA, PDGFC, PDGFD, PDGFRA, PDGFRL, PELI1, PFN2, PHC3, PHF20, PHLDB2, PIAS1, PIK3AP1, PIK3CD, PIKFYVE, PIP, PIP4K2A, PLAAT3, PLAC8,
PLAT, PLCG2, PLEKHA2, PLS3, PLXDC2, PMAIP1, PMP22, PNMA8A, PON2, POSTN, POU2AF1, PPIC, PPP1R18, PPP2R5C, PPP3CA, PRDX4, PRICKLE1, PRKACB, PRKCB, PRKD3, PROM1, PROS1, PRRX1, PSIP1, PSMB9,
PSMD5, PSMF1, PTER, PTGDS, PTGER4, PTGFRN, PTN, PTPRC, PUM2, PXDN, RAB23, RAB29, RAB31, RAB8B, RAP2C, RAPGEF6, RARRES1, RASGEF1B, RASGRP1, RASGRP3, RBM12, RBM15, RBM39, RBP7, RBPMS,
RCN1, REEP1, RESF1, RFTN1, RGS2, RGS4, RIN2, RIPOR2, RND3, RNF6, RPS16, RRAS2, RRM2, RRP1B, RUBCNL, S100A2, S100A8, S100P, SAMSN1, SART3, SAT1, SATB1, SCG5, SCGB1D2, SCGB2A2,
SCNN1A, SCOC, SDC1, SEC16A, SEL1L3, SELL, SEPTIN11, SEPTIN6, SEPTIN9, SERPINA3, SERPINB5, SERPINB9, SETD2, SF3A1, SFN, SFRP2, SFRP4, SGCB, SGK1, SKAP2, SLC26A7, SLC38A1, SLC39A10, SLC39A8, SLC40A1,
SLC7A1, SLIRP, SLIT2, SMARCA4, SMOC2, SNAI2, SNORA21, SNORD68, SNX7, SON, SORL1, SOX9, SP100, SP110, SP140L, SPARC, SPARCL1, SPATS2L, SPON1, SPON2, SPP1, SPTSSA, SRPX, ST6GAL1, STAP1,
STAT1, STEAP1, STK17A, STK17B, STK4, SULF1, SUZ12, SYNM, SYNRG, TAC1, TACC1, TACSTD2, TAGAP, TAGLN, TAP2, TBL1X, TCEAL9, TCF4, TCF7L2, TFPI, THBS2, THRSP, TIMP2, TM4SF1, TMEM45A,
TNFAIP3, TNFAIP6, TNFAIP8, TNFSF11, TNFSF13B, TNN, TOP2A, TOX3, TP53INP1, TPD52L1, TPM1, TRAF3IP3, TRAF5, TRIL, TRIM22, TUBA1A, TWIST1, TXNIP, UBAP2, UBE2G1, UCP2, UGCG, USP15, USP7, VCAM1,
VCAN, VMP1, VPS13C, VSNL1, VTCN1, WNT2, WWTR1, XIST, XXBAC-BPG246D15.9, Z82188.1, ZEB1, ZFYVE21, ZIM2, ZMIZ2, ZNF207, ZSCAN18
